RUNX2 24764292 CHIPSEQ MC3T3 MOUSE
Mus musculus (genes given as human orthologs), ChEA3, literature ChIP-seq library

Content: genes bound by the factor in one published ChIP-seq study

Putative targets (1759):
SPEN, HBP1, FNBP4, MRC2, FLNB, CHRND, ZFP36L1, ANXA5, CLDN11, RANBP3, MSGN1, CSRP3, TMEM171, PTPN12, CEP72, EIF3C, RXFP3, MDP1, HRH1, DCPS, DAAM2, CCL11, SERTAD1, CDCA2, CFAP45,
TRIM45, ZFP91, TNRC18, LFNG, PSMA6, SERTAD2, VAT1, ADAMTS14, PRKCSH, CEP95, CPA4, TTC3, PER1, BIRC6, C2, STON2, GALNTL5, KIF21B, STAT5A, SERTAD3, SLC25A39, PRPF4, YWHAG, MCFD2, PKD2L2,
INO80, RDH14, WBP2, ILDR1, ARPC3, PFDN2, TRIM16, PHEX, ILK, VGLL3, PKD2, OTUD1, EMP3, NUP50, BTBD19, SLC35E1, VASN, DAP, IFNE, PPP1R14B, NOMO1, TENT5A, GOLPH3, MESP2, CIRBP,
TOMM7, PPP1R9B, ALDH3B1, PRX, RBM39, COL17A1, OSBP, PARP8, ASAP1, IFNB1, MLPH, UBE2S, DHX30, TOR1AIP2, PDCD4, FLCN, PGAP3, CAVIN1, HNRNPD, PGRMC2, EEF1A1, S100A11, NMT2, SNORD111, TARS1,
DUSP5, FKBP14, MTSS2, RLN1, OTX1, KCNK6, CD151, TRAPPC9, PRR7, KRT8, RARA, SCD5, RPL26, HMGCL, STRN, GSTO1, BAZ2B, MIR142, COL5A1, WDR89, ARF4, SLC38A7, COL1A1, SSBP3, ITSN1,
MIGA2, PLA2G3, BIRC5, MIR199B, RABGGTB, PDSS2, STK24, FEN1, ADRA1B, TMEM86A, WIPI1, DAGLA, GPR176, ALX4, CCL7, PTGIS, TJAP1, FN1, PKP4, MIR205, LAPTM5, NCKAP1, CRK, MAPT, NR4A3,
CAMK2D, EIF5B, TMEM64, CCN5, PLEKHG4, DIDO1, NPEPL1, TGIF1, LTBP1, ATP13A3, MIR744, STAT1, FGF7, ADM, ING1, AEN, SCX, COL1A2, MTG2, ARL15, WNT10B, ALDH2, MIR148B, TMEM160, PTMA,
ST6GALNAC2, ZBTB22, BATF3, CMBL, RSRC1, AKAP6, SLC22A8, MRPL45, MTPN, RAB1A, CRBN, HOXA1, GTF2I, PPP1R27, CRELD1, CRLF2, ANGPTL2, RAB27B, SLC10A7, RABEPK, SLC29A2, TTBK2, RDM1, FRMD6, ACTN1,
RXRA, SRPK2, MORN1, HOXC12, TLE1, ATG16L2, SGCA, COMP, TNC, LST1, PPM1F, RAB17, TM9SF4, HNRNPF, CDK14, KIF5C, WHRN, NDRG1, HEXIM2, RAB2A, ZNRF4, ACTG1, FBP2, PSMC3, LRFN4,
SESN2, RYK, SRBD1, LDHD, TBC1D14, BRWD1, RHOV, SNORA78, TMEM128, UXS1, CTBS, FST, IER5L, TAB1, ALAS1, BAZ2A, INPP5E, NUDT3, RAP2B, TNFRSF1B, ARHGEF17, ARHGEF3, FBXL14, SUDS3, RAB40C,
HABP2, MDK, CBFB, SQSTM1, DAG1, EPPK1, TBX3, MATK, SPNS2, SLC25A28, GLRX, ERCC6, S100A16, MOB3C, PRR5L, IBTK, AZIN1, MRPL34, ACKR3, NME4, MIR22, DAAM1, CSNK1G1, MPP4, FNBP1,
RSL1D1, LCTL, NOP58, TM4SF1, SEZ6, SEC24D, CNPY1, TMPO, RIMKLB, NPY2R, IL17RA, CAMK2A, RALGAPA2, PDPN, GSG1, UBLCP1, SCN1B, DUSP1, BBS2, TOGARAM1, CKS2, NR4A2, HHIPL1, DPP3, CREBL2,
MCM7, AHNAK, CDK6, SH3RF3, RRAS, NCAPH2, SOX9, MIR339, PDE12, MYBPC3, ARL2, HIP1, NXF1, PRKAG1, FOXK1, DIPK1C, SLC45A4, SEC14L1, IDH1, ATP6V1G1, MMP16, KLHL33, CH25H, GNG2, MKLN1,
TULP4, TGM2, WDR13, PDGFC, NOTCH2, NBEAL1, MYOF, PTPN1, PTK7, SLC35A1, TBATA, RIN1, RNASEH2A, ZBTB7A, LHX1, MALL, TMEM119, ABCD3, SLC3A2, POLQ, SLC37A3, NFE2L1, GLT8D2, MRPS7, TPM4,
ITGB3, ASPSCR1, NCALD, PKP2, NSUN4, H4C14, GAS6, CAPN2, SMTNL2, HHAT, NUP160, PHF12, THAP6, SCNN1A, GTF3C6, EVI5L, HOXC6, TACO1, NT5DC3, GNAQ, ABTB2, PRICKLE2, SLIT3, SGMS1, GRAMD1B,
WDR19, TIMP2, N4BP2, FKBP11, CCDC124, APOL6, MYLIP, SPHK2, NAB2, DCTD, HES1, PELP1, RASA3, SYDE2, SMG7, TMEM62, ARID3A, KLC2, HACL2, BCAR1, ABCA2, APOBEC2, SLC12A9, UTRN, VMA22,
FAM20A, CLIC1, CNTF, ACBD4, TRIOBP, HSPG2, EPC1, LAMB2, MEX3B, KRTAP4-7, OAZ2, ATL3, ATP6V0A1, GPR183, USP22, CARD10, RASL11B, TXLNB, GLS, SOS1, TMEM100, DHX16, SND1, SLC26A7, PARK7,
AGPAT3, AGL, ARMC9, WLS, ARHGAP28, ARHGEF10L, PPP2R5C, ARHGAP31, GAS2, ITGAV, PKNOX2, CASP14, USP48, TANC1, GPR63, PCOLCE, KMT2E, MIR214, OXT, PLOD3, MT4, OLFML3, BTBD1, SNORD2, MNT,
CHST12, SYT4, TSC22D2, AP2S1, EPHB2, SRGAP2, IER3, AVL9, LEKR1, PXDN, PLXDC2, CDC34, BID, NFATC4, PNLDC1, PELO, TSPAN4, SERPINH1, BTG2, DYNLRB1, NIPBL, FGFR1, SPAST, PLAT, OSR1,
CCNYL1, ACAD11, SPSB2, RNF4, TAC4, NUDT4, GXYLT2, FGD2, GATA3, PHLDB3, NOTUM, PWP2, BIN1, BAG5, AQP11, MUC20, SCN2A, AK2, SFRP2, CSDE1, MCL1, CXCL12, GAS7, ZFP91-CNTF, TMEM107,
CDK12, HAO2, KREMEN1, CSK, RAC1, TMSB10, C1RL, REM1, PTGFRN, SAMHD1, LRP1, DCLK3, HNRNPUL1, TTC7B, CIT, COL8A1, LDHA, RCN3, CLDN15, TESK1, PTCH1, LMAN1L, RNU7-1, PTPRJ, RFC1,
CCDC85C, CDC42, PHLDA1, GBE1, IFI30, TTLL8, SERPINE1, PELI3, ZFHX3, ARID2, OTOS, SSBP4, ZFYVE21, PIEZO1, MTARC1, LMTK1, HEXD, SARS2, FAM169BP, ACACB, SPAG7, CIC, GCNT1, MIR137, NSMCE4A,
COL9A1, HNRNPUL2, MACROD1, SLC9B2, PPFIBP1, MCTS2, MRM1, PPBP, OAT, ABI3, B4GALNT3, TPM1, PHB1, SLC1A7, ANTXR1, KDM3A, EHD1, MIR145, CHSY1, GSE1, CAP1, SPARC, OSGIN1, MIR30A, WDR35,
CCDC24, PLCB4, HSPB8, YTHDC1, LRIG2, MGP, PRPF8, DRC8, SYS1, KLF4, HSP90AB1, SLC25A23, MKNK2, MIR99B, SNX7, P2RX4, NOTCH3, FHIP2A, NDC80, DBNL, ARHGAP30, FLYWCH1, ALPL, RHOQ, ANGEL2,
IQGAP3, PTPRCAP, ZFHX4, NPVF, PGPEP1L, NDC1, MYO18A, PFN1, ZNG1A, ARHGAP35, SHKBP1, EIF1, C12orf57, SOX6, FOXP1, LIFR, KDM5B, WWC1, POLR2J, FAM171A2, ZXDC, PSRC1, PHLDB2, TBC1D16, GK5,
AHCYL1, USF1, UCK2, ZMIZ1, CYTH2, RFC4, THG1L, ACOT11, CUTA, NR1D1, PDP1, WEE1, CRYGN, PHGDH, MLXIP, STUB1, CD2, NANOG, TRIM8, FKBP1A, DLAT, SPHK1, BCDIN3D, FADS1, TNS3,
TRARG1, LRP8, MRPS23, CDK10, PIM3, PKM, GINS3, MAP2K7, CACNA1G, POU2F2, VPS52, CNN3, MIRLET7I, PRODH, PRPF38B, CSAD, ARHGDIB, PLEKHF1, FBF1, AVPI1, CDK5RAP1, PDLIM4, KLF3, BRD2, ZNF318,
DCTN1, CPNE2, EIF5A, LIN54, SNX8, PGAM1, HERC4, KMT5A, TACSTD2, MYBPHL, IFITM3, TTPAL, NUP214, HJURP, SNX17, FOXRED2, CCN4, CRY1, UBA2, HMG20B, RAB6A, ACVR1, N4BP1, TCF7L2, TRAPPC3,
PLEK2, NPM1, YWHAQ, MAFK, IRS1, TBCC, ECE1, PRMT7, ADPRHL1, ACTB, TAPBP, TRAF7, TMEM204, RSAD1, CALM1, DDX39A, TMEM178A, MCM3, TPM2, RARG, DLGAP2, MIR34A, GLIPR1, MAF, POLI,
CLK3, MMP28, KRTAP3-2, PACS2, ARL4D, IL12B, TOR1AIP1, LSM3, KDELR3, CPA1, SYNPO, PACSIN2, CIBAR1, PAPLN, TMEM17, MTFR1L, OIT3, PDGFRB, SLC10A6, SGCE, ARHGAP4, DPPA3, TMED6, RPS19, UQCR10,
ANGPTL4, JUNB, ESYT1, MIR29A, CDK17, SH3BGR, STK11, TAGAP, HSP90AA1, IRF2BP2, POLR1A, ARID5B, DLG4, NCOR2, MORN4, CHRM4, THBS1, PADI2, BPNT2, CUTC, CTXN3, NIPA1, GLIPR2, TMEM70, LGALS3,
CHD4, KCMF1, MTA1, RPS20, CHMP4B, ANP32A, MMP14, DGUOK, ANXA1, PMP22, ANGPT4, LASP1, APLP2, PAPPA2, TXNRD2, MRPS28, AICDA, SPATA13, IRX5, KDM4A, MDH1, AP3D1, UPF1, SLC44A3, PPP1R1B,
NME9, KMT5B, SLC35F5, CLPX, AEBP1, ZDHHC16, CDH3, BGN, CHD2, PDK1, ARF5, GPR84, INO80D, COL3A1, DPF2, PCNA, TRMT112, TIMCC, MAX, SUPT4H1, SACK1A, CCNG2, SHF, TNFRSF12A, RBBP5,
ZYX, LSP1, CPA5, NCS1, PHC2, VEGFA, RAB23, TXNRD1, CRTC1, KLHDC8A, PDLIM2, ABCA12, PPP3CA, MPC1, PIGN, LIF, RAB5A, PIGQ, HAUS1, SMARCAL1, RNF157, SMNDC1, CLCN3, BAZ1B, TEX14,
RASGRF1, ECT2, CLP1, RNF181, FOS, SCGB1A1, VIM, H2AZ1, PANX3, MRPS18A, IGFBP4, GTF2A2, FSCN1, DNAAF10, CD2AP, COL2A1, MAF1, TRDMT1, TARBP2, ZC3H7A, P2RX7, ABCG8, ADH1A, IL33R, FRRS1,
USP44, SH3GLB1, CBX7, RFX8, HSPA8, TEKT3, VSTM2L, LTBR, PLTP, EEF1G, PIGT, PTPRS, LAMA1, NUCKS1, UGDH, TLE6, VKORC1L1, MEIS1, FMC1, PIP4P1, SLC25A25, CCDC136, BMF, CCDC43, MAP3K14,
TROAP, RIC8B, PRRX2, DNAAF4, STAT3, HSPH1, CAPZA2, LUZP1, SLC25A4, HRH3, COQ10A, NNAT, IGDCC4, MUC5B, MRE11, SNX27, ANO8, NIPSNAP2, ID3, CACNB3, RNU11, NVL, BIRC2, ART4, IER5,
GPAT3, GABRR2, SDC4, KCTD14, KRT84, GLCCI1, CLDN12, ADI1, CEP112, PPP1R3B, CDKN1B, IRF1, CDC42EP3, H2AC21, KIF18B, PNPLA6, CYB5R3, IL17RD, RAD51AP1, KANK2, NELFA, BRPF1, RAC2, SUGCT, BMAL2,
AXL, PDCL3, TNXB, KCNS3, CHID1, AP2A2, TUBA1C, KCTD10, COX15, PTN, USP2, PDXDC1, EPHA4, SSB, U2AF2, CCDC9, PDE8A, DLST, MAP2K3, GTPBP1, SNX30, TTYH3, SLC35B1, TMOD3, SECISBP2L,
ERCC1, CFH, LETM2, TAF5L, MAT2A, ENC1, METRNL, NKX3-1, ST3GAL5, EYA1, SMARCE1, CNTROB, TPRA1, RHOC, MGAT4B, RMDN1, CD276, MINDY2, CCDC91, MTMR10, STAU1, MAP1LC3B, EHBP1, EIF4G3, ARFGAP3,
MFSD11, WNT9A, EN1, TCAM1P, UVRAG, TAP2, NABP2, IL23R, KRT81, SLC26A2, NUMBL, RNF103, PJA2, NRP2, USF2, PHYH, YTHDF3, RPL18A, NOD1, NFIA, RIPK4, SP2, ATP2B4, ADAM32, OSTC,
LRRC30, GGNBP1, SOCS3, TNFSF8, DEPTOR, GSTM1, SPAG1, PDS5A, NEK8, PLCL2, ZC3H15, DOK4, RBM14, FBXL16, CYP1B1, ATP8B2, RD3, USP46, LRRC8C, SNORD12, CTPS1, NPTN, PVR, OXA1L, GXYLT1,
TPRN, PLAUR, SLC25A29, POLG, TUG1, TXNDC11, IGSF8, RAB8A, ARF3, DUOXA2, TBC1D12, GDF2, MED15, COX19, B4GALT1, TLR5, POLDIP2, FOSL1, TMEM134, PRKAR1A, GAMT, VCP, FKBP10, ANKRD39, FMOD,
SSTR5, CCR10, CSPG4, GPRC5A, LNPEP, PYGO2, BOD1L1, DCAF5, KRT35, VMAC, MAPK1, SDC3, SNTB2, POSTN, DNAJB5, WNK1, SLC39A3, FOSB, PPP2R5B, PSMC2, RBM34, AIRN, MOCS1, GULP1, SRF,
ABCB8, MIR365B, AKAP8L, ECHDC3, KCNJ12, G3BP1, WDR93, RNASE10, C1GALT1, SEBOX, CHRNA1, TNFSF10, TBX18, MS4A10, NME7, CNOT8, GALM, MARK3, MAP2K1, SMTN, NUP98, ST6GALNAC6, NFAT5, PTPN13, POLR1F,
RASSF5, PIGZ, NQO1, LRRC20, WDR5, ITPK1, PPP2R5D, NGF, CHPF2, RGMB, C1S, SLC7A5, MSH3, ANKRD13B, SNORA65, MIR23A, RND3, BNIP2, FHL2, GOT1L1, PTPN14, TSC22D3, PRR15L, TULP1, SLC44A4,
ZFYVE27, TRIM17, RALGDS, PRR3, MBTPS1, FAM180A, SOCS7, RBX1, ZC3H7B, FADS6, PTPRVP, ATAD2, HSD17B14, CSRNP1, KMT2B, NIBAN2, SPC24, THRA, HTRA3, KAT7, AGRP, CROT, MRPS26, DCAF12, ATP6V0A4,
PSTK, LZTS2, RTL5, DHRS7, XDH, WNT16, CLIP1, RFX5, ZFAND5, KSR1, NPEPPS, INSIG1, TSKS, OMP, KRT39, ADNP2, OLFML2B, YBX3, IGFBP5, TMEM205, BBC3, FOSL2, EAPP, ARL5B, PSMA3,
SAP30, NKTR, TAGLN2, TLE3, POLR1H, RAB11A, TBL1X, GALNT10, FOXF2, CYP20A1, LAPTM4A, CDC42EP1, SCARA5, FAM20B, SLC38A2, HS6ST1, PDGFRA, LGALS1, P4HB, VDR, LHFPL6, SPP1, PNPLA8, ANP32B, CPA2,
TIFA, IFRD2, AFMID, RHOB, SIRT4, H2BC6, MYC, FZD7, CCND1, TNS2, FBXO30, DLC1, MIR222, FLT4, ADAMTS4, AGBL5, CRYAA, PKD1, GJA5, BCAT2, NECTIN2, GGTA1P, SIX2, JAG1, RAB12,
ATP5PD, LCLAT1, FTH1, FCER1G, SPECC1, KCNS1, GPSM1, CUEDC1, PLEKHG6, ENTPD3, ARHGAP10, YIF1A, VEPH1, LRRFIP1, EGR2, ADGRG3, RPS28, MEMO1, TRIM26, KDM7A, KRTCAP2, SNTA1, TIGD5, MDM2, TLN1,
KCTD7, TMSB4X, GARIN1B, MEX3C, PRSS42P, UGP2, AMIGO2, LEF1, PIF1, SKIL, TENT5B, CAMTA2, CTSS, BACE1, DYSF, DIO1, TMEM216, SLC25A37, BAIAP2, TPM3, KBTBD11, HUS1, TRAF4, NFE2, COL8A2,
PEX19, LANCL2, PHLDA3, PLEKHJ1, ADAMTSL4, SLC25A1, SF3A3, OGA, TMEM41B, FHOD1, AEBP2, IRAK3, SURF6, KLHL30, ACKR4, AAGAB, CRABP2, MIR140, RARS2, RTN4, NXPE3, MTPAP, CDRT4, SNAI2, LRRC4,
SMYD4, GDF7, FBXL2, NCK1, MAZ, HNRNPH1, SSR2, ZC2HC1C, CBX1, LRRC32, CEBPD, AMDHD2, TMEM43, POLM, CPLX3, FAS, NUDT9, TMEM65, CACYBP, JUP, PTX3, RNF19A, ACTR2, SH3PXD2B, CDC27,
SCAF8, TBCCD1, TSPAN17, COBL, DNM1, TMEM67, PYROXD1, BCO1, MYO1G, NFIL3, USP31, TSLIG3A, TEF, NTAN1, CHST2, MIR133B, ASXL1, FBXW11, SAV1, DNAAF11, NUPR1, UBTD2, NCK2, FADS3, DNM1L,
RRM2, PAN3, TAF8, TACC1, LRCH1, SH3GL1, GGA1, IFITM1, ID2, SLC6A4, PITPNM3, MSL1, GJB4, DZIP1L, PLAAT3, JUND, RNF24, S100A6, MYH9, FBRS, PKNOX1, NCKAP5L, CEMIP2, STON1, LPCAT2,
ITGB7, PEF1, POLD2, SSBP2, CDC42BPA, MEGF9, PLCXD1, CCDC80, TLN2, RNF149, OCEL1, EGFL7, DCLRE1C, CAVIN4, IGF2BP3, AAAS, EZH2, TMEM50B, GPRIN3, RAD23A, FYB1, PITPNC1, SLC6A7, CDC5L, SLC20A1,
ST7, PRDX3, KCP, IFNGR2, S100B, MPRIP, CIMAP1C, CACNA1H, CD300E, BCL7B, CNN2, NR1H4, GPC6, CCDC102A, AGAP3, PICK1, DUSP3, GTF3C5, ASPH, AKTIP, INSC, CC2D2A, MYL12B, NT5C2, LIMK2,
ATP5F1C, NEAT1, RUVBL2, LMCD1, LOXL2, SAMD9L, PIK3IP1, TOM1, P4HA3, CAPNS1, MYO7A, GTPBP3, KRT33A, MIR190A, CLIC4, SPART, ARHGAP19, NNMT, PCGF6, SP7, CDC14A, SERPINA9, CALD1, PYROXD2, NOL6,
ORAI2, IFIT2, NMI, SOCS1, F2RL1, DMP1, SRRM2, CD300LB, NDUFS2, RIN3, HSPA9, IER2, DAZAP2, LPAR2, ANXA2, CNKSR3, RNF13, TAFA2, DDX23, NRBF2, B4GALT3, GPR155, CLEC11A, KATNAL1, SMPDL3B,
TRPM6, HK2, BHLHE40, EPGN, SHISA4, HIPK2, VPS26C, ADRA1D, KLF7, AFAP1L2, UHRF2, WSB2, MAGOHB, LIMS1, CDC14B, MRFAP1, PTPN3, FMO1, RAB5C, ABCC1, TMEM123, REEP5, MRGPRD, CPSF7, ZFP36L2,
MDFI, SMCHD1, ECHS1, UBAP2, MRPL43, RALBP1, CSRP1, ADAMTS1, TRIM56, SAA2, ERLIN2, CLCA1, WNT3A, FBLN2, KDM2B, MIR152, MRPL11, ABI2, SIX1, KCNS2, CAPN5, HEXIM1, EIF4E, COX20, NUAK1,
NF2, HYAL2, NFU1, DCAF7, SNORD89, PLXNA1, CUX1, SLX1B, RPL19, RBM4B, TRMT10A, ORC2, USO1, PTRH1, ATF6, CREM, PRKAR2A, RCOR2, INF2, PRELID3A, AMOTL2, CCNT2, MYH3, PCBD2, SAMD4A,
LRRTM2, SNAPC4, WTAP, FADS2, LIMA1, ARHGEF19, NCAM1, FKBPL, NFIB, CARTPT, VCAM1, ILKAP, PHLPP1, MPZL1, CAMK2N1, MASP1, WARS2, TGFBR1, SLMAP, MMD, PDK2, NOTCH1, CILK1, CYP26A1, PIM1,
MYMK, XPO1, B4GALT5, TLE5, ZC3H4, ADCY7, CLCF1, ATF7, CCR4, PLG, DKK3, RIPOR3, LY96, CCN1, MALAT1, PPIL3, DPY19L4, JDP2, GSN, KAT6B, EBF3, PPP1R15B, REPIN1, MXRA8, FOXS1,
BMP8A, TRIM41, PLSCR2, BRF1, H2BP2, PRDM12, HM13, IL34, ANKRD35, HTRA1, AP3M2, DUSP8, GTF2A1, PRKAA2, CHN2, IQCK, PIK3CB, CD9, LUM, KLC1, TNFSF15, TRAP1, LMNA, PPP2R5A, CSNK1G2,
PCDHGC5, CNIH2, PPM1G, SULT6B1, COL6A2, CASP2, SDC1, DDR1, PKN3, MTA2, CORO1C, KAT2B, DNM3OS, SH3BP4, CTDSP1, MYO5C, AQP1, ABHD2, GOT2, ST6GAL1, BAHCC1, RHBDD2, DRC2, AFF1, RPL3,
AOX1, HES7, GLIS2, CLN6, MYO19, LGALS2, TDRD1, PRPSAP1, NANS, SNRNP35, MIR143, CDCA7, SLX4, TTL, PABPC1, MPV17L, MMP2, TNRC6A, MGRN1, SLC35B2, MIR26B, USP47, PALM2AKAP2, PTK2, KIF2C,
UBTD1, SLAIN2, DSTYK, FLVCR1, GRHL3, POLR3H, PURB, TRPV4, INPP5K, CYB561, ENDOU, DCTN6, FASTKD5, EMILIN1, TOMM20, AKNA, SLC39A13, SYT5, PIN1P1, ENG, CCN6, STX16, HDHD5, THNSL1, TRAF5,
CDKN1A, TIAM2, ADH5, CLASP1, CD164, GNAI2, AFF3, SLC25A12, SMURF2, EVI5, DARS1, SH3RF2, SLC39A10, ATP5MC1, RPS10, TRAM2, ANKRD1, FOXJ2, AXIN1, ZFP1, XTBD1, SUPT5H, PGLYRP1, EVI2B, YWHAZ,
TNRC6C, GNG5, TRIM39, OAS3, MEN1, DIRAS2, RAB31, FPGS, ATP10A
